Structure: embryonic dorsal pouch primordium
Species: Drosophila melanogaster
Database: Alliance of Genome Resources curated wild-type expression
Identifier: FBbt:00005509
Parent terms: is a primordium

Genes expressed here (1):
- mirr (mirror): (embryonic stage 12, RNA in situ); (embryonic stage 11, RNA in situ)
